Organism: Homo sapiens
Source: Harmonizome dataset CTD Gene-Chemical Interactions
Set type: chemical
Association: gene-chemical associations by manual literature curation
Measurement: association by literature curation

Genes (9):
CAT, EP300, IL10, IL1RN, LIPE, MMP9, PLIN3, PNPLA4, RARA

Gene list: retinol palmitate
Link: http://ctdbase.org/detail.go?type=chem&acc=C014794
